Disease: atypical hemolytic-uremic syndrome with thrombomodulin anomaly
Species: Homo sapiens
Database: GenCC gene-disease validity submissions
Identifier: MONDO:0013044

Genes (1):
- THBD (thrombomodulin): strong (autosomal dominant, Labcorp Genetics (formerly Invitae)) PMID:19625716 PMID:20513133; strong (autosomal dominant, PanelApp Australia) PMID:19625716 PMID:25564403
